lithium ion binding
Canis lupus familiaris, Gene Ontology annotations

Binding to a lithium ion (Li+).

Identifier: GO:0031403
Synonyms: Li+ ion binding
Parent terms: is a alkali metal ion binding
Aspect: molecular function
Evidence codes: IEA electronic annotation

Genes annotated directly (1):
- IMPA1 (inositol monophosphatase 1): enables, IEA
